Organism: Homo sapiens
Source: ChEA3 tissue library, pancreas
Content: genes co-expressed with the factor in samples of this tissue

Co-expressed genes (300):
LRIG3 FNBP1L PCDHA10 DSP SIM1 TP53INP1 CXXC4 GTF2IP4 CTNND2 CBX5 A1CF DNMT3A CDH10 PCDHGB4 ZNF608 GCNT1 RAB3B PCDHB5 PLPPR1 MAML3 GYG2 PTPRD SRSF12 ZNF618 NCAM1
ATP2B1 NUDT4 SESN3 MYH10 DPP10 KCNT2 VTN MAGED4B FLRT2 N4BP2 RFX3 DPP4 SELENOP CHST9 GUCY1A2 TENM3 GCH1 MAPK4 CASK GTF2I MAGED1 LAPTM4B DCX PBRM1 AGPAT4
GTF2IP1 TDRP DACH1 MMP16 PCDH10 IGSF10 FGF14 ARL5B PTPRT APPL2 KANK1 CCDC8 CNTN3 GREB1 KCTD16 TRIM24 ZMYM2 SAMD5 ALPK3 NLGN4X KDM5B C5 KCTD12 ELAPOR2 DSC2
HACD3 TOX3 ACSS3 SOX5 PCDHA2 SMAD5 LRCH2 ZNF606 FLRT3 INPP5F STXBP4 PLXNC1 SERPINA11 AFDN EFNB3 DCC NEO1 SALL2 TNKS TENM1 MAGI1 ZNF516 ROBO1 ARMH4 CLCN5
TCAF1 LRP6 WDFY3 ATXN7L3B IREB2 GNAI1 SEMA6A ZNF711 PCDHB2 ARNT2 DPY19L3 PTGER3 CDH6 DYRK2 CDH12 HNF4A RP11-382A20.3 PXDN KDM6A ZNF253 NHSL1 ARID3A BACE1 CCDC141 MRTFB
IGF2BP1 ELAVL2 FREM1 PDE9A KIAA0232 IPO5P1 RALGPS1 PRR14L PCDHA8 ACVR2B TTC3 ST8SIA3 PIK3C2A AMOT CDH2 USP9X PCDHB18P MAGED2 ESRRG SKIL TP53BP1 WNK3 SLC17A1 PDE3B KARS1P2
CASTOR2 GALNT13 FAM184A FRAS1 SHROOM2 TSPYL3 SNCAIP FRS2 CTD-2005D20.1 F7 SPTSSB VIL1 MAP2K4 NTRK2 ZKSCAN7 AFF4 RELN DTNA ELL2 DAB1 TBL1X CACNA2D1 GPC6 TDRD7 RAPGEF4
DCAF12L2 CDO1 ADGRL2 DICER1 LIN28B PHTF1 KCNH6 MPDZ ZNF561 KIF21A KIF1B REEP1 TACR3 PDZK1 SCN3B MYEF2 RNF152 SEZ6L SERPIND1 SOX4 PTP4A1 PCYOX1 NPNT UNC5C PTPN21
RHOU SUPT20H ANK3 PTH2R ABCA1 FARP1 COL4A6 KIAA1958 MYO16 SERINC5 ZSCAN2 TTN PDK3 TNFRSF19 TMEM215 BMF GRIN3A ST6GALNAC5 KCNH7 RIMBP2 CSRNP3 SOX6 GRIA3 PTPRG TLCD4
DIPK2A GAB1 OTX2 PCDHGA11 CYP2C8 SLC18A1 GPR50 SPRING1 HUNK FAT3 ZIK1 TNP1 TENM4 LIN7A ADAMTS9 AC104131.1 VEZT CEMIP2 SEC24A RUNX1T1 SPOCK3 OCLN GPRIN3 ZKSCAN2 LRRTM1
ZNF84 ZFTA COBL STX3 GNS CSNK1G1 PCDHB15 BTBD3 PLD3 CAMK2D RPS6KA3 DDC LRATD1 ENPP1 FREM2 RNF150 CLDN19 BCL9 CALCR CDH1 PUM1 LCOR TMEM144 CLSTN2 TMEM200C
CLASP1 FZD5 HIC2 PPP2R3A MCC KLB CREB3L2 PRICKLE2 DOP1B PRLR USP22 KIAA1549 NREP DSCAM SALL4 ZDBF2 VSTM2A SPMIP5 PAPSS1 TMEM121B ANKRD17 RTN4RL1 CGA SCN3A ZNF649

Transcription factor: PROX1 (prospero homeobox 1)
